# MP_ABNORMAL_CENTRAL_MEMORY_CD8_POSITIVE_ALPHA_BETA_T_CELL_NUMBER

Organism: Mus musculus
Source: MSigDB 2026.2.Mm, Mammalian Phenotype Ontology

an anomaly in the number of CD8-positive, alpha beta memory T cells with the phenotype CCR7-positive, CD127-positive, CD45RO-positive, and CD25-negative

Members (42):
Ctsl Ptpn6 Rac2 Dclre1c Dock8 Cimap2 Inpp5d Pnp Fgl1 Atm Ptprc Lmbr1l Stat5b Gk5 Ppp3cb Dock2 Elmo1 Snrnp40 Themis Prkdc Dicer1 Cd3e Cd44 Rag1 Stat2
Tap2 Diaph1 Nup210 Itk Bcl3 Vav1 Il2rb Nckap1l Rasgrp1 Nfkb1 Stk4 Zap70 Nlrp1a Lig4 Zbtb1 Ikzf1 Cd8b1

Exact source: MP:0012772
